Organism: Drosophila melanogaster
Source: Gene Ontology annotations
Aspect: biological process
Evidence codes: IEA electronic annotation

Genes annotated directly (1):
- ago (archipelago): involved in, IEA

Further genes annotated to more specific terms (282):
neo, Snx16, sax, RIOK1, l(1)sc, Top1, WASp, Octbeta1R, Gbeta13F, nanos, Cip4, Wnt5, chic, ewg, ana, Rab1, Usp2, Dad, Ythdf, Lrrk, Arp3, pk, CG14427, mir-124, tyn,
CG6153, m, hry, dgrn, HDAC1, spict, smp-30, yki, mr, bun, lwr, mir-219, kat-60L1, Src42A, RhoGAP92B, mir-8, raptor, Hr51, Mer, Akt, GM130, wit, E(spl)m3-HLH, CadN, InR,
mor, Rab35, wnd, LanA, CSN5, Sin1, zld, Liprin-gamma, Spn, kn, ari-1, Rrp40, Itgbn, Shark, Mob2, caz, Kr, ci, Lgr3, Cdc37, Pak, kibra, cher, Chi, Abl,
E(spl)m5-HLH, msn, Snr1, sc, ttk, scaf, HDAC3, E(spl)mdelta-HLH, ase, RIOK2, erm, gbb, pnt, tws, CG42638, Pak3, mir-315, Actbeta, PlexB, cta, stan, Ntan1, esg, Rac1, tkv,
Fmr1, Yp3, stau, sd, unk, Rho1, Pten, Atg7, Sdc, SkpA, G9a, Hr4, brat, Rac2, Bap60, hpo, Rab11, gcm, barc, hiw, Ilp8, PDZ-GEF, Smox, polo, dbo,
wor, mir-279, mnb, Sidpn, bnk, SelG, hb, hh, Src64B, E(spl)mgamma-HLH, rictor, Galphao, daw, mts, Syp, bif, wntD, cpb, Csk, nerfin-1, Arfip, Rheb, mfr, Mad, Mtl,
Pi3K92E, Nf1, Sec8, htl, Zyx, pyd, wts, l(2)gl, smog, Arp2, mTor, dsh, spartin, brm, Hsp83, E(spl)m7-HLH, RhoGAP68F, Pp2B-14D, nudE, Abp1, babo, Hey, unpg, mid, Vang,
TBPH, Cka, Vav, Sec23, Rcc1, N, Hesr, Dok, heix, dlg1, nudC, Lis-1, atl, Myc, mey, Tao, Fsn, stj, ed, neur, Arp53D, MAGE, slmb, dyl, Dap160,
nyo, Ank2, tap, Seipin, lark, btl, upd1, Sar1, spi, Cals, hop, dar1, RhoGEF2, simj, rk, spas, Ser, how, Synd, mir-31a, Fak, aos, E(spl)m8-HLH, sgg, aop,
grh, Octbeta2R, pyr, aPKC, hzg, Rae1, zye, Mob4, plum, osa, Ctr9, SoxN, E(spl)mbeta-HLH, Patr-1, tsl, gig, mir-ban, cwo, Ggamma1, Eh, heca, lva, repo, Srpk79D, Strip,
aurA, klu, Ube3a, Nedd4, nwk, ena, shot, nmo, Trpml, par-1, He, dpn, DCTN1-p150, scb, pros, Smn, numb, nub, cac, Rap1, slpr, trol, trio, Rchy1, fz,
insc, Antp, dia, Med, FER, Ama, unc-104

GO term: regulation of multicellular organismal development
Any process that modulates the frequency, rate or extent of multicellular organismal development.
Identifier: GO:2000026
Parent terms: is a regulation of developmental process; is a regulation of multicellular organismal process
Regulates: regulates multicellular organism development
Child terms with annotated genes: regulation of eclosion (6); regulation of chitin-based cuticle tanning (1); regulation of epithelial cell differentiation (3); regulation of embryonic development (49); regulation of post-embryonic development (5); regulation of nervous system development (216); regulation of hemopoiesis (13)
